hindlimb distal interphalangeal joint
Mus musculus, Alliance of Genome Resources curated wild-type expression

Identifier: EMAPA:38048
Parent terms: is a hindlimb interphalangeal joint; is a distal interphalangeal joint
Aspect: anatomical structure

Genes expressed here (2):
- Gdf5 (growth differentiation factor 5): (TS23, RNA in situ) PMID:30225906; (TS22, RNA in situ) PMID:30225906
- Slit3 (slit guidance ligand 3): (TS23, RNA in situ) PMID:33347679
